# ZNF558 (zinc finger protein 558)

Organism: Homo sapiens
Source: GTRD 20.06
Method: at least one ChIP-seq meta-cluster of the factor in the promoter, -1000 to +100 bp from the transcription start site

Bound genes (357):
ABHD13, ABR, AC008875.1, AC010327.5, AC018442.2, AC022146.2, AC022509.4, AC034102.3, AC073316.2, AC087521.3, AC091271.1, AC092295.1, AC092944.1, AC103925.1, AC105339.3, AC135050.5, ACSF2, ADA, ADAR, ADGRL1-AS1, ADSS2, AJ003147.2, AL022334.2, AL360012.1, AL513314.1,
ALDH1A2, ALDOA, ALKBH3-AS1, AMPD3, ANGPTL6, ARHGAP24, ASCC1, ATF3, ATP6V0A1, AURKB, BLCAP, BMF, BMPER, BRINP2, BRWD1, CACYBP, CAPN9-AS1, CASC3, CBFA2T2, CCBE1, CCDC124, CCDC159, CCL27, CCN2, CCNI,
CCNL1, CCT5P1, CCT6B, CD160, CDC42BPA, CDC42SE1, CDCA3P1, CDK4, CELF3, CEP128, CEP95, CHD4, CHILL1, CLDN23, CLTC, COPS3, COQ3, CPEB2-DT, CROCCP3, CWC25, CYB5D2, DAPP1, DCPH1, DDX46, DDX5,
DMAP1, DNAJB6, DNAJC6, DPP9, DRC2, DYNC2I2, ENAH, ENPP3, ENSG00000154874, ENSG00000215311, ENSG00000223787, ENSG00000224614, ENSG00000225760, ENSG00000232497, ENSG00000232630, ENSG00000232805, ENSG00000232950, ENSG00000233821, ENSG00000233979, ENSG00000234004, ENSG00000236056, ENSG00000236777, ENSG00000237945, ENSG00000240875, ENSG00000241057,
ENSG00000250299, ENSG00000250306, ENSG00000250629, ENSG00000254929, ENSG00000255568, ENSG00000256627, ENSG00000257159, ENSG00000261332, ENSG00000264538, ENSG00000265883, ENSG00000267321, ENSG00000267706, ENSG00000269519, ENSG00000271849, ENSG00000272894, ENSG00000273444, ENSG00000273988, ENSG00000275294, ENSG00000282111, EPCIP-AS1, EPS8, ESPN, EXOSC2, FABP5P3, FAM168A,
FANK1, FANK1-AS1, FBXO44, FBXW7, FCHO2, FEM1C, FES, FHL1, FOXA3, FRMD7, GABARAPL1, GABPB2, GALNTL5, GAPDHP22, GBA1, GDI2, GFI1B, GFM2, GIT2, GLG1, GLI3, GNAL, GSTCD, H4C3, HAPLN2,
HAUS5, HAUS5-DT, HEBP2, HIVEP3, HMCN1, HNRNPA1P17, HNRNPMP2, IGF1R, INTS11, INTS12, INTS5, ISLR2, JMJD1C, KAT8, KCNK1, KDM3A, KLHDC9, KLHL20, KMT2D, KRABD3, KRT18P45, KRT80, LASP1, LBX1-AS1, LHX8,
LIG4, LINC00452, LINC01132, LINC01775, LINC02026, LINC03146, LOC100533848, LOC101927018, LOC105373496, LOC124900200, LOC124900447, LOC127814295, LOC646012, LOXL3, LSG1, LUZP1, MAN2A1, MAPK6, MARS1, MB, MB21D2, MBTPS2, MCF2L, MDM2, MECOM,
MED21, MED23, Metazoa_SRP, MIR1273C, MIR194-1, MIR3162, MIR4645, MIR4799, MIR548AW, MRPS14, MTF2, MTFMT, MTO1, MYPN, NCKAP1L, NDC1, NFATC4, NFKB1, NOL6, NPAS4, NR1H2, NSA2, NUCKS1, NUF2, NXPE3,
OR1X5P, PAXBP1, PCBP3, PCSK5, PDZD2, PEX16, PHF12, PHIP, PLA2G15, PMM1, POLR3C, POR, PPP1R26, PPP5C, PPP6R1, PRECSIT, PRKCI, PRKG1, PSMG4, QSER1, RABGAP1L, RAD52, RBBP5, RCAN1, RGS5,
RHOBTB1, RHOG, RHOT1, RMND1, RNA5SP146, RND1, RNF115, RNF14P2, RNU11, RNU6-2, RNU6-606P, RNU6-7, RNU7-90P, RNVU1-27, RNVU1-34, ROBO2, RPL23AP31, RPL27, RPL32P27, RPL37, RPS20P17, RPS26, RPS2P3, RRN3P1, SACM1L,
SCAND3, SCN3B, SDC4, SEC22B, SEMA5B, SESN2, SF3A3, SH2B3, SIAH1, SLC25A16, SLC37A4, SLC44A1, SLC7A7, SLCO5A1, SLCO5A1-AS1, SLFN12, SMAD1, SMARCD2, SMCHD1, SMG5, SMG7, SMG7-AS1, SNHG17, SNIP1, SNORD13,
SOD2, SPATS2L, SRFBP1, SRPK1, SSBP1, STAT6, STX4, SUGP2, SYCE2, SYMPK, TARS2, TBL1X, TFRC, TMEM259, TMEM68, TMEM79, TMEM9, TNFRSF19, TOR1A, TRAJ7, TRIM15, TRIM54, TRIP6, TRIT1, TSC1,
TTC1, TTI2, TTLL1, UTS2B, VPS39, VPS51, WDR11, WDR11-DT, WDR25, WDR70, WEE2-AS1, WNT8A, WTAP, WWTR1, XKR8, Y_RNA, Z82244.2, ZBTB35, ZBTB8A, ZCCHC24, ZKSCAN2, ZNF133, ZNF227, ZNF260, ZNF3,
ZNF345, ZNF461, ZNF585A, ZNF609, ZNF833P, ZSWIM8, ZZEF1
